GO term: arsenite methyltransferase activity
Species: Mus musculus
Database: Gene Ontology annotations
Description: Catalysis of the reaction: S-adenosyl-L-methionine + arsenite = S-adenosyl-L-homocysteine + methylarsonate.
Identifier: GO:0030791
Parent terms: is a S-adenosylmethionine-dependent methyltransferase activity
Aspect: molecular function
Evidence codes: IBA biological aspect of ancestor; IEA electronic annotation; ISO sequence orthology; ISS sequence or structural similarity

Genes annotated directly (2):
- As3mt (arsenite methyltransferase): enables, IEA; ISO; ISS; IBA; 1 more
- Hemk2 (HemK methyltransferase 2, ETF1 glutamine and histone H4 lysine): enables, ISS; IEA; ISO
